GO term: negative regulation of vascular associated smooth muscle cell migration
Species: Bos taurus
Database: Gene Ontology annotations
Description: Any process that stops, prevents or reduces the frequency, rate or extent of vascular associated smooth muscle cell migration.
Identifier: GO:1904753
Synonyms: down regulation of vascular associated smooth muscle cell migration; down regulation of vascular smooth muscle cell migration; down-regulation of vascular associated smooth muscle cell migration; down-regulation of vascular smooth muscle cell migration; downregulation of vascular associated smooth muscle cell migration; downregulation of vascular smooth muscle cell migration
Parent terms: is a negative regulation of smooth muscle cell migration; is a regulation of vascular associated smooth muscle cell migration
Regulates: negatively regulates vascular associated smooth muscle cell migration
Aspect: biological process
Evidence codes: IEA electronic annotation; ISS sequence or structural similarity

Genes annotated directly (3):
- A0AAF6ZA83: involved in, IEA
- ADIPOQ (adiponectin, C1Q and collagen domain containing): involved in, ISS
- MYOCD (myocardin): involved in, IEA
